PMC10243915-uxad037 Suppl Supplementary Table s1a.pdf-88-RPS6KA2 RPS6KA2
Homo sapiens, Enrichr library Rummagene kinases

Study: PMC10243915
Set type: gene sets mined from supplementary tables of open-access papers
Resource: https://rummagene.com/

Genes (37):
- ANO10 (anoctamin 10)
- ATP6V0A1 (ATPase H+ transporting V0 subunit a1)
- B4GALT1 (beta-1,4-galactosyltransferase 1)
- BIRC3 (baculoviral IAP repeat containing 3)
- CCR7 (C-C motif chemokine receptor 7)
- CGB1 (chorionic gonadotropin subunit beta 1)
- CGB2 (chorionic gonadotropin subunit beta 2)
- CGB3 (chorionic gonadotropin subunit beta 3)
- CGB5 (chorionic gonadotropin subunit beta 5)
- CGB7 (chorionic gonadotropin subunit beta 7)
- CGB8 (chorionic gonadotropin subunit beta 8)
- COTL1 (coactosin like F-actin binding protein 1)
- DDX55 (DEAD-box helicase 55)
- KAT6A (lysine acetyltransferase 6A)
- LHB (luteinizing hormone subunit beta)
- LIM2 (lens intrinsic membrane protein 2)
- LRRC32 (leucine rich repeat containing 32)
- LSP1 (lymphocyte specific protein 1)
- MEAF6 (MYST/Esa1 associated factor 6)
- MED18 (mediator complex subunit 18)
- NCR1 (natural cytotoxicity triggering receptor 1)
- NTPCR (nucleoside-triphosphatase, cancer-related)
- RELL1 (RELT like 1)
- SAMD10 (sterile alpha motif domain containing 10)
- SEC61G (SEC61 translocon subunit gamma)
- SERPINB7 (serpin family B member 7)
- SH2D4B (SH2 domain containing 4B)
- SIM2 (SIM bHLH transcription factor 2)
- SLC16A5 (solute carrier family 16 member 5)
- SLC25A15 (solute carrier family 25 member 15)
- SLC39A7 (solute carrier family 39 member 7)
- SMU1 (SMU1 DNA replication regulator and spliceosomal factor)
- TAAR5 (trace amine associated receptor 5)
- THEM4 (thioesterase superfamily member 4)
- TNFRSF1A (TNF receptor superfamily member 1A)
- TSNAXIP1 (translin associated factor X interacting protein 1)
- UTP6 (UTP6 small subunit processome component)
